# dilated allantois

Organism: Mus musculus
Source: Mouse Genome Informatics, Mammalian Phenotype annotations of single-gene genotypes

an expansion in the volume of the fetal membrane which contributes to the formation of the umbilical cord and placental blood vessels, as by stretching or distention

Genes whose perturbation gives this phenotype (8):
- Enpp2 (ectonucleotide pyrophosphatase/phosphodiesterase 2): Enpp2<tm1.1Whm>/Enpp2<tm1.1Whm> PMID:16782887
- Tjp1 (tight junction protein 1): Tjp1<tm1Sats>/Tjp1<tm1Sats> PMID:18353970
- Hgs (HGF-regulated tyrosine kinase substrate): Hgs<tm1Sor>/Hgs<tm1Sor> PMID:10364163
- Gtf2ird1 (general transcription factor II I repeat domain-containing 1): Gtf2ird1<Gt(XE465)Byg>/Gtf2ird1<Gt(XE465)Byg> PMID:19109438
- Lhx1 (LIM homeobox protein 1): Lhx1<tm1Bhr>/Lhx1<tm1Bhr> PMID:7700351
- Gtf2i (general transcription factor II I): Gtf2i<Gt(XE029)Byg>/Gtf2i<Gt(XE029)Byg> PMID:19109438
- Vcam1 (vascular cell adhesion molecule 1): Vcam1<tm1Roml>/Vcam1<tm1Roml> PMID:7539357
- Itga4 (integrin alpha 4): Itga4<tm1Hyn>/Itga4<tm1Hyn> PMID:7539359

Identifier: MP:0004557
Synonyms: allantois dilation; distended allantois; swollen allantois
Parent terms: is a abnormal allantois morphology
